# ZNF207 (zinc finger protein 207)

Organism: Homo sapiens
Source: GTRD 20.06
Method: at least one ChIP-seq meta-cluster of the factor in the promoter, -1000 to +100 bp from the transcription start site

Bound genes (3046):
PRSS8, B3GALNT2, ENSG00000267383, TMEM14C, MFGE8, SYNJ1, IBA57, PIGG, PWWP2A, RPL15, SFRP2, TXNDC12, EXD3, MPDU1, WARS2, ENSG00000282501, ZNF419, AC092944.1, CDH4-AS2, UHRF2, MIEN1, SLIRP, AL020996.1, XRN1, ENSG00000250666,
PCSK4, YAP1-DT, RPL14, SLC35B1, ITSN2, EIF4E3, TOR4A, PMF1, POLR3H, TRIB1, SLC4A7, CD27-AS1, MALAT1, ZNF532, PANK2, RUNDC1, CCT6P3, TMEM245, AC008543.5, ENSG00000111850, PSKH1, COPS8, SEPTIN7P13, TMEM11, ERV3-1,
TUBGCP3, MSANTD2-AS1, EHBP1, MIR99AHG, JADE2, GRAMD2B, SPATA20, TAB1, YTHDF2, TMEM250, OSBPL1A, HS1BP3, DNAAF19, CENPBD1P, ENSG00000254854, RFX5, PLEKHH1, ENSG00000244573, DBR1, AGL, FMNL2, MGST3, H4C16, RFXANK, MAD2L2,
ETAA1, MRPL40, MRPS10, EIF2D, DCAF13, MSI2-AS1, DENND6A-DT, RPL26, AL049780.2, PXDN, LOC102546299, CNTNAP2, FBXO15, LIPT2-AS1, PPP4R3B, PSMD14-DT, TMEM14A, MYNN, SEC24B, CCNDBP1, AC242426.3, TCN2, FOXRED2, HAGHL, SETD2,
TSC22D1, PRMT7, ARHGEF19, EIF2B4, YIPF2, OAT, LAMTOR1, THUMPD3, FST, MSMP, PKIB, RC3H2, ENSG00000271040, CDK19, SNX30, ADNP, H4C3, ENSG00000244879, MFAP2, CRIM1-DT, LACTB, MTFR1L, AC242426.2, INTS10, ARHGEF40,
TMEM170A, ENSG00000213888, ZBTB37, RACK1, RNF103, ATP6V1G1, SNORA57, ZFHX2, EPC1-AS1, TRGV2, CASZ1, RPL3, MGST1, NMRK1, USP36, ENSG00000258186, ATP6V0B, DHPS, ENSG00000271855, SNX14, MACROH2A1, AMOTL2, MTERF2, BBS4, ILF3-DT,
ADD2, ZFAND6, APBA3, LRIG3, AL672277.1, RPL35, DDX54, SYNCRIP, NUF2, MIR152, ZNF521, SLC25A10, MRPL4, ENSG00000273015, ATPAF1, SAV1, HMMR, PKNOX2, MNAT1, MBOAT7, CCDC33, ZNF689, Z99774.1, UPK2, PPP1R9B,
DESI2, THBS3, ALG5, OGA, ENSG00000249519, LRRC2, SRSF4, AGTPBP1, POM121, AL139099.4, LAMC3, GEMIN7, ENSG00000254678, ENSG00000272645, ENSG00000177822, METTL6, SNRPB, SPAG4, NCAM1-AS2, LOC124902727, AMACR, ZKSCAN8, TSSK6, BKGD, RPS14,
HNRNPF, L3HYPDH, RBPMS2, MRPS24, COX5B, TTC7B-AS1, LOC124903667, ENSG00000275613, CPSF7, EPSTI1, TSR3, NMD3, ZMYND8, SDHA, CADM2, ZZZ3, ALKBH1, TP53, HDAC1, STAU2, RAB34, SLC4A1AP, RAP2B, H1-5, ENSG00000159712,
KIF1C, RPL23AP82, GNE, LDHB, BRCA1, ENSG00000144785, GSR, DDB1, MAP3K13, SOX6, DLG2, TMEM128, LINC00881, PEX10, KDM3A, YARS2, MUC3A, SUMO1, COMMD9, SLC44A1, AL033528.2, DYNLL1, SF3A2, CP, CNPY2,
IDNK, LBH, SNTG1, DENND10, ENSG00000259424, PCBP4, PRELP, TJP3, LRSAM1, CROCCP2, TTC7B, STAM2, DUS2, PLGRKT, PTOV1, ARF6, FBXL19-AS1, ZCCHC4, IDH1, AL138966.2, HNRNPH2, CCNT1, CLPB, LOC124904795, UBFD1,
PPFIA3, CDC42, RPL36, MIR4522, ACTN1, SLC25A21, EIF3F, AZIN1, COPS7B, LINC00467, PLEKHJ1, CHD4, B3GALNT1, FIZ1, CCDC97, SFSWAP, APTX, BRSK1, ING1, LOC105372480, RRP7A, FANK1, BUD13-DT, ZNF433, LIPT2,
MAN2A2, ENSG00000275294, THTPA, ATG16L1, HIRIP3, PPP1CB, KIAA1958, CARM1, IL18R1, EMSY, CCN1, CNPY1, IQGAP2, ZFYVE26, SRSF9, STX16, MARK4, QRICH1, MACO1, KLF16, CUX1, RPL36AL, PLD3, ITGB4, INO80D,
SNX3, PTDSS2, TNPO2, RPL27, LINC02192, CMBL, SPACA9, KNL1, TSGA10, LAGE3, ADNP-AS1, FZD7, AL021878.2, UGGT1, PHLDB2, AL360012.1, PEX14, PCIF1, TRIM52, TRBJ2-2, USP3, IKZF2, CSE1L-DT, UCP2, ENSG00000253618,
FBXL19, ENSG00000258924, DHRS4-AS1, ENSG00000233396, TBL1X, PHC1, BCL7A, NOXA1, EPB41, ADAMTS3, SGO2, RTEL1, ADRA2A, AL161757.2, DLGAP4-AS1, LRATD2, FZD2, RPUSD2, SPRED1, MPV17, Y_RNA, TIGD7, BDNF, MINDY3, DLL3,
RPL17, ENSG00000277013, TIMM29, TCF4, APBB3, POLD3, USP21, AJUBA, TOPBP1, ZNF775-AS1, CTSA, TRAK1, EAF1, MBTPS2, VPS36, ADAMTS16, FAAP100, KLHDC7A, TMEM35B, COIL, AC027801.1, EEF1A1P23, TSC22D4, BAP1, ENSG00000269054,
HTR5A, TSEN34, CNOT7, ZNF365, EDIL3-DT, CHP1, IQANK1, BTF3L4, STRA6, TMEM242, ZNF687-AS1, CSTF3-DT, OLA1, FMC1-LUC7L2, C12orf57, SSR4P1, ABHD14B, PTGIS, GFI1B, ZNF213-AS1, RPS21P5, NSMCE2, INCA1, SNORD42B, ENSG00000230185,
CDKL3, KCNQ2, ENSG00000258674, RNPEP, PXK, ZNF621, ENSG00000149557, SNHG7, RFT1, NUDT17, UBAP2L, EWSAT1, ELF2, COX6B1P6, DDX19A-DT, TTC41P, RIC3-DT, VPS52, ZNF852, SLC25A5-AS1, MRPS27, ENSG00000229388, AC016257.1, MPLKIP, ENSG00000279689,
AC087239.1, H3C12, GTF2H1, GABRA2, SRSF3, GOLGA2P10, TMEM79, RNU5A-1, ZNF609, PRMT2IP, CATSPER2P1, PKN3, GTF3A, PLAA, ZSCAN16-AS1, GRAMD1A, CNPY4, EFNA4, ENSG00000224505, RBSN, NR0B1, GLCE, SHROOM3, RPL41, MLLT10,
FBXO10, POLDIP2, AC103808.5, TLE6, CDK2AP1, TNS3, OLFML3, ENSG00000255432, HMGA2, PCGF3, TRPC4AP, EXOSC6, ATP5F1A, CDH10, RNF216P1, LAMTOR3, DOK1, ATP6AP2, VAMP4, TLE1, DDX41, GOLGA4, GNAI2, ENSG00000276991, UBXN2A,
MIR4512, CHCHD6, SNRPD1, SAT2, FAM117A, HDAC3, ENSG00000257433, AC002470.1, GET4, ERO1A, ARB2A, TSPAN11, TET2, ENSG00000260093, ERBB2, LDAH, HDAC4, PHF12, HIGD2B, DGAT2, CUL4A, RNU6-777P, SIRAL2, RALGAPA1, NDUFB1,
ERCC6L2-AS1, CHEK1, SNAP29, AP1AR, SEC13, CLIC1, ENSG00000226803, BSG, AC084706.1, MT-TP, N4BP1, DHX58, WASHC2FP, GRIA4, SYT7, MSANTD2, AC243830.2, BCO1, AC023813.1, GNB2, AP001432.1, PRKRA, GNG2, TMX3, LOC100652758,
ROM1, CAMK2N1, PBRM1, TEX38, BCAT2, SNORD95, CEP63, HNRNPH3, ENSG00000248925, SP3, MPC1, BBC3, RFX5-AS1, PIK3R3, FAM91A1, VPS72, GANC, RPS6, PIGP, CYREN, CD164L2, FADS1, NKIRAS2, TRAF6, SLC9A1,
CDK11A, BEX1, ZBTB40, TTC21B, ENSG00000235035, MICU3, LATS1, FOXM1, DOT1L, NDFIP2-AS1, FBXL14, RPS17, SLC12A6, SGF29, POLG, TMEM68, CSNK1E, AC104461.1, AC243585.2, LZTR1, CYP4V2, DICER1, TACO1, NAV2, MRPL53,
KAT6A, KBTBD3, AGO3, NELFA, ENSG00000283563, ENSG00000247324, SIL1, GTF2I, LIMA1, SERPINB9, TRAPPC6B, LOC105369167, ME2, TMPPE, ZCCHC17, ADARB1, RDH10, ENSG00000250602, XPO1, GLUL, C16orf95-DT, CRAT, ZNF433-AS1, CHMP4A, RESF1,
GCNT2, RNU7-88P, SIPA1L1, RFK, PI4KA, SLBP, ZNF608, LINC01206, TIPRL, DENND6A, HCFC1, PRICKLE2, CIRBP, ATG14, IPO13, DKC1, ENSG00000258311, ZNF16, TAF5L, AKAP8, LIPT1, SSB, ANKRD10, TUBB6, MAML1,
ZSCAN25, EML2, SOX2-OT, MIR4515, MRPL36, ANGEL2, ENSG00000236200, RGS12, LINC02931, C11orf58, SLC35A4, SLC35F6, GORASP2, PDCD5, TRGV7, LPAR2, MIA2, ENTPD1-AS1, LAMB1, ATP6V1H, ZNF76, DNASE1, SUMO2P16, KLF7, SRSF2,
PHF3, ZNF143, ZNF23, MYOZ3, CCDC71, ENSG00000253553, GPX4, SNU13, SLC1A2, TGFBRAP1, H4C1, ENSG00000238290, ANKRD17, RPL9, ADAP2, THG1L, CCDC63, DELE1, ENSG00000263809, LRRC27, BZW2, MRPL39, LINC03146, CCDC69, ENSG00000273189,
ENSG00000267395, EIF5, ENSG00000256969, HDGFL3, SLFN12, RBBP6, OTUB1, CALM3, AKAP10, ENSG00000268364, CCNE2, ADAMTS16-DT, GPBP1, DUSP23, RAD9B, COG4, FOXH1, TMEM248, CAPRIN1, FAM222B, LSR, TMEM127, ZNF232-AS1, RNU4-60P, SPRED3,
PSMA8, FHL1P1, RHEB, DYNC2I2, ENSG00000229582, COQ7, ENSG00000231566, AGK-DT, ENSG00000273345, PRKAB2, DGCR8, KIF2C, VRTN, AGBL5-AS1, VPS13B-DT, PTPA, C17orf75, METTL16, MOB4, JADE1, TYK2, ZNF74, PIPOX, ECE1, TOMM7,
KCNIP2-AS1, SERP1, NES, MRPS5, HIRA, LINC02751, ZNF134, AL023806.1, ARF4, HMGB3P22, PES1, GLB1, DNTTIP1, FSIP2, CEP57, HOMER1, AL121985.1, RN7SL1, ENSG00000234690, APC, IST1, LZTS2, WTAP, TMEM50A, GDNF,
DDX17, NDUFC2, COMMD1, MTX1, BLTP3B, CORO2A, LOC124904048, PTPN6, ZNF517, EMC1, DRAP1, FAM187A, GABPB2, TMED7-TICAM2, ARID2, VPS33A, HSF2, IFT74, CDC45, ANKRD49, EEF2, CA11, KDM4C, DBF4, LOC112268411,
PDCD4, ENSG00000140650, ENSG00000280987, ENSG00000186301, NDUFV3, SYVN1, CALB2, MTF2, LINC02028, FAM171A2, DHX30, LOC124900228, LOC284788, ENSG00000283321, R3HCC1, CLPX, IQSEC3, PRPF31, SNX5, EXOSC8, ZNF84, LONRF1, MTIF2, BTF3, DAZAP1,
DDX50, AC254629.1, FHAD1, SACM1L, AC024267.6, COMMD4, UQCC4, ENSG00000229862, SOCS4, GGN, ERMP1, PMEL, RRP36, GCN1, CHAC1, PITPNC1, DPH1, ENSG00000279491, PYROXD1, CDC50A, AP002856.2, WDR4, HNRNPAB, TSC1, B4GALT6,
KIF1A, SNORD12C, PRDX5, FNIP1, FBXO5, GDF15, NAA20, MRPS2, UBAC2-AS1, SNHG3, SERPINF1, PLCXD1, HEMK1, RPL18, COQ5, AFF4, DHRS13, ACY1, ENSG00000268061, RBBP8, NDUFB3, ENSG00000241383, RND1, VPS37B, AC015871.4,
ENSG00000261717, UQCC6, COX20, ABHD5, AC110058.1, ENSG00000253320, SMC1B, MAT2B, ZBED3-AS1, TIMP4, EP300, H2AC8, NR2C2, TMEM30A-DT, PDCL, ASIC2, L1TD1, TP53I11, FLOT1, MAP4K5, GNG12-AS1, ENSG00000232412, YIPF3, EIF4ENIF1, PTOV1-AS1,
AMIGO2, LINC01970, PELP1-DT, HDLBP, ENSG00000256591, NDUFA13, ST6GAL2, AC118553.1, TAF1D, APLP1, DNAJC7, SUGP1, MSH5, RALY, ENSG00000137843, NME2, AL451137.2, UBAP2, MSTO1, TAF2, AP4M1, DMTF1-AS1, INKA2, FGFR2, HS6ST2,
METTL26, FARSA, MRPS7, RPL24, RNF19A, CCT4, AC104123.1, CEP44, GBA1, CENPE, LINC00957, WASHC5, SLC8B1, EIF3J, TBKBP1, WFDC3, CCDC88B, LINC02408, SRGAP3, MRPL48, RBM22, ENSG00000228624, C11orf86, OXSM, EIF4A2,
RAN, MRPS14, ARL15, ZBED5, SHISA5, REX1BD, ZC3H7B, UBE2Z, UQCRC1, RHBDD3, PGAP3, ENSG00000230021, CSTB, DPH6-DT, MAPK8IP3, EHHADH, EPC1, H4C4, SNHG5, MTERF3, SOX12, PNPLA4, SMAD3, ATIC, TTC39B,
NIPSNAP1, DGKE, ZDHHC7, ENSG00000249152, SPG21, USP44, HLTF-AS1, MARCHF10, KEAP1, LOC124903031, PPIH, RSRC1, DSCC1, METTL21A, FBN3, RASA1, UBE4B, MRPS33, ENSG00000272916, CCNL1, ALDOA, PSIP1, NDUFS6, CEP70, HAS3,
HYLS1, CCND1, PRR14L, ELOA, CENPS-CORT, ENSG00000259784, MYBL1, CNBD2, NFYC, ARID1A, PRDM10-DT, GALC, IPO7, ENSG00000276087, CSE1L, WARS2-AS1, ATP6V0C, UBE2L3, DHDDS, USP32, CPSF2, GSTM2, PEF1, ANP32B, HNRNPK,
D21S2088E, ZNF827, CTNND2, ACTR3, JUP, TMEM11-DT, DICER1-AS1, NGLY1, TPRKB, SUPT4H1, PHF7, PRELID3A, CPTP, MAD1L1, SMNDC1, TET1, GSE1-AS1, INPP5A, TCF3, ENSG00000224671, ABHD2, MIR153-1, SOX13, GAP43, AL592431.1,
ENSG00000258633, AC009055.2, BEND3, ABHD14A-ACY1, VPS29, NFIA, ENSG00000206828, CREB3L4, FILIP1, UBE2B, PAFAH1B2, GUSB, ZBTB35, ARL8B, MRPS26, PSME3, CA14, RBBP9, PLEKHA8, LRRC14, ITGA6, TIMMDC1, STMN3, RBM12B-DT, LMO4,
LSM12, CDHR2, NAA50, MPZL3, BTBD1, ABTB1, MAP2K5-DT, ENSG00000273155, LOC124901355, ACVR2B-AS1, AC090630.1, PHKB, H2BC6, CECR3, ENSG00000279814, HBP1, SLC16A6, SHROOM2, MCL1, EIF2B3, SCAF4, GALNT6, ENSG00000274430, CZIB, CLDN4,
FBXO8, BUD13, DGLUCY, INTS14, SEC22B, RBM33-DT, LINC00494, LRRC8B, SETDB2, ZNF490, AC093503.1, ENSG00000224157, MLST8, LINC03021, NUDCD2, MIR3913-1, CCT5, UFD1, LPAR5, EPCAM, NADK2, CCNC, DYNLRB1, VSIG10, INO80E,
CDKN2A, SLC25A40, NRDC, RBM45, ENSG00000258018, RHCE, AP000879.2, APTR, PLOD3, EPB41L5, MTMR9, DNAJC19, UBC, FEM1B, TSLIG3B, ZFAND2A-DT, ZNFX1, IDH1-AS1, WSB1, RBPJ, ENSG00000256742, ALG9, TRMO, CDADC1, C22orf46P,
ENSG00000239985, NACA, LINC03008, SUPT7L, HNRNPDL, FAM86GP, CLDN6, FKBP10, NLRX1, LIN28A, VAMP8, SOX11, PPIG, AC010327.5, ENSG00000259132, RAD54L, SERPING1, FTO, ELF3, CAB39L, CREBBP, ATF4, ZNF559, NDUFA6-DT, LOC124902045,
ALOX5, AL022067.1, MAN2C1, ENSG00000228404, AL080276.2, DNAJC3-DT, SH3BGRL3, ATL1, FAM161A, KPTN, THEM4, KCNAB1, NCAPG2, PRRC2B, XTBD1, C19orf47, ATE1, GPN3, HDGF, ENSG00000255443, SF3B3, RECQL4, HS3ST5, RN7SL521P, OLFM3,
SLC24A1, ZBED4, DNMT3B, KAT5, ARHGAP40, MGME1, TBC1D22A, ZSWIM6, AC108448.1, RTEL1-TNFRSF6B, H4C11, PLEKHA5, RNF44, LOC107985532, CD24, AC114488.3, GRK1, ENAH, ENSG00000237854, ADGRL1, CRYZL1, H1-9P, SCMH1-DT, KLHL27, FAM47E,
SERINC5, TBCB, PMF1-BGLAP, MMP11, CASC3, AL592295.4, RPLP0, ZNF791, PHLDA1, CHCHD10, H2AC6, PLXDC2, CREB3L1, ECE2, DCTN4, CUL1, MSI2, NORAD, ENSG00000260774, SLC25A32, AL121944.1, TOGARAM1, BNIP1, PLEKHG3, AC005920.1,
AC106028.2, VANGL2, MT-ND4, ENSG00000279160, AFG3L2, KLHL20, CLPTM1L, WDR1, SEPTIN1, PUDP, RAB3IL1, PPP1R14A, HACL2, ACTB, MTHFD1L, MIR548AW, MDM4, ENSG00000259130, ENSG00000255992, SCAMP2, RNU5E-1, ENSG00000064489, MAP2K5, TSHZ2, MIR378D2HG,
CENPA, SLC33A2, PFN2, EIF3E, SCO2, TESMIN, SELENOF, LARP7, PPIA, ENSG00000272677, FGD4, ERI3, SALL4, PGM5P2, CHAF1A, MON1A, ENSG00000213160, TRAPPC2L, CHCT1, ZRANB3, SUMF2, CDC42EP4, ENSG00000258017, CD63-AS1, CCT2,
RHNO1, ODAD3, PUS1, ZNF775, POR, ABCA3, AC020765.2, GLT8D2, PRIM1, RNVU1-2, EXTL3, NPM1, MIR7845, RUSF1, LRP6, RAD51D, SMAD2, ILF3, TRIM59, ENSG00000272086, OSBPL8, PRDM14, ALG3, OSTM1, MDC1,
ACTG1, BCL9L, ITFG1, ENSG00000259717, GTF3C6, HINFP, HDDC2, RSRP1, AL358933.1, SDHAF2, AC006483.2, NUP85, C11orf68, FAM227B, TNRC6B, CDK5RAP3, POP5, ENSG00000181222, AKT1S1, RNU5B-1, GLG1, BCL2L1, MCM3AP, FYN, GBA1LP,
FAM86C1P, GLA, GPSM3, SOX2, DOLK, SNORD43, BCL2L13, SNX30-DT, C12orf43, ENSG00000227307, REXO1, IFRD1, ENSG00000255966, FGF2, ZC3H4, KMT5B, TMEM92, LMNB1-DT, NFKBIA, MRE11, CYYR1, RAB22A, AKIRIN1, RNA5SP318, CX3CR1,
MNT, MAPK9-DT, PJVK, ENSG00000258457, USP12, EFCAB14, LHPP, FOXP4-AS1, NR2C2AP, RELL2, AC079610.1, ENSG00000213076, TEFM, LMNB1, CCNJ, AC087388.1, ENPP3, RBM12B, ZNF180, CCNI, LARP1B, PCDHGB3, TSPAN9, ENSG00000248740, HERC6,
LINC02453, PIKFYVE, ZNHIT1, KCNT2, KCNJ4, POLG-DT, CAPN1, RUFY3, HSD52, MTREX, TMEFF1, HM13-AS1, TRMT112, ATXN1L, EFNA4-EFNA3, CHAMP1, TRIM56, PATZ1, LINC00941, AL354861.3, HEXIM2, RPL37, NUCLEOLIN, SLC12A5-AS1, CHD6,
PLIN3, A2MP1, FSCN1, EXOG, SEPTIN7P2, TULP3, SPX, GAPDH, AC130343.2, COQ7-DT, CNOT4, MIR3143, AC079305.3, SYTL1, BPTF, ADAM10, EIF3G, H4C8, TGS1, LMNA, GUSBP2, HDAC5, ENSG00000244422, RWDD1, SCAND1,
RNU2-2, ESF1, ENSG00000228903, CCDC32, CREG1, CIAO1, CCDC57, ZNF407, ZNF581, ATPSCKMT, CDC42SE1, TJP2, EFCAB7, TDRG1, LYPLAL1, GNS, AL136309.4, CTSK, TBL2, COXFA4L3, SF3A1, ETV3, GNA12, SUDS3, ENSG00000234680,
SBNO1, GNL3, RIF1, SNORD58A, PCDH9, ARCN1, LOC100128770, ZNF48, MTND5P11, LOC124909376, TRAM2-AS1, IGF2BP1, CEACAM21, CASP7, CTSC, ARL5A, RAD9A, ARFIP1, ITSN1, HDAC2, CDK4, HCFC1R1, GGA3, ENSG00000267477, AL157888.1,
TMED2, ARL11, OBSCN-AS1, HYAL2, ENSG00000227671, TRIM24, LOC101927609, KLF6, ARSG, MRPS30, SUCLG2, ENSG00000250519, CDKL4, SLC7A2, PPP5D1P, SLX4, CIRSR, PAK1, LOC100505942, MYC, ADAMTS12, RPL29, DSN1, ZSWIM3, ZC3H11A,
CDK5RAP1, PSMD14, WWTR1, ADA2, HIST1H3B, GDPD5, H2BC11, COA8, ENSG00000251461, ABCA17P, NR1H3, FAT1, GLRX3P1, ENSG00000279901, MTHFD2L, YBEY, CD63, MIR5188, ENSG00000273217, ZNF34, SMARCA2, DTYMK, UBE3B, TRCR1, CUL2,
AC103952.1, NDUFAF8, CREBZF, FLJ33534, RGL2, ATF1, ALG2, MC5R, BCL11A, TMED7, CAGE1, ADGRL1-AS1, NREP, EMC2, NRF1, SNHG25, MFAP4, PBX3, ENSG00000279140, SPHK2, ENSG00000228265, SLC35E3, ADAM17, TUBG2, NRAS,
ZNF215, POLR2L, LRRTM3, SNORA50C, ENSG00000269961, ENSG00000265451, ARPC5L, FBXW2, COL1A1, PRKACB, H2BC12, ENSG00000260778, AL139246.5, SIX5, ERGIC3, TAF6, HERC1, ABHD13, FADS2, CRABP2, SIAH1, ABCB4, ENSG00000260806, ZNF561, RPL37A,
EDIL3, DENND2D, LOC105372430, PTGES3L, CCDC38, RNU5F-1, IFT56, CATIP, NT5DC1, MRTO4, TMEM42, ZNF165, UBE2R2, YIPF1, ENSG00000230530, UBR4, ENSG00000270761, MIDN, PKNOX1, ABHD14A, AURKAIP1, RAB38, SPATC1L, GTF3C3, YWHAB,
ENSG00000223935, EPRS1, JMJD1C, GAS5, NDUFS4, DDX31, PPP1R12A, PDP1, GLI2, ITGB1-DT, UQCC1, MMS19, GOSR2, TGIF1, BRF2, TTLL11, GNAS, DNAJB2, MAF1, PUS7, SELENOW, SMG1P3, ENSG00000223734, ENSG00000188002, LAMTOR5-AS1,
OSCAR, SH3RF2, LAMA1, DNAJC2, SPTAN1, SYT10, ENSG00000226864, NUS1, KBTBD2, DMD, RN7SKP226, SLFN13, BLTP3B-DT, AAR2, DENND2B, SUSD6, RMDN1, AC243960.1, SPNS1, ZNF292, DDX3X, ENSG00000215067, STARD13-AS, NCAM2, ENSG00000262633,
ENSG00000246560, CLN3, PPP2R5CP, ZNF687, ZNF721, ENSG00000279602, CZIB-DT, TBC1D17, PREB, CFAP206, GGCX, TSG101, HLCS-AS1, TAB2, PCBD2, AC130710.1, NLE1, HAGH, ENSG00000260657, AC080013.5, BTK, UBE2W, PGAM1P5, AC084082.1, TOB2,
ATAD2, CHMP4C, NKIRAS1, HPAT5, RNF4, USP13, ENSG00000235790, ATXN2-AS, SLC7A6OS, AC110769.2, H1-4, C7orf33, RPL17-C18orf32, TNFAIP2, ALKBH7, SECISBP2, ALDOC, GLIPR1L1, OCIAD1, MRPL21, EIF3J-DT, SEMA6A, ZNF75A, WIPF2, ADGRE3,
SLC12A5, GPX8, CCND3, ZBTB4, OGT, STAT6, BMS1P4, WDHD1, ENSG00000227775, PSMA3, RGS5, DEGS1, TIMM22, ENSG00000278013, PROCA1, TFAM, TLK1, ENSG00000279584, DOCK8, HEXA, INHA, CCDC88A, AC015795.1, SPOUT1, FAM20C,
SNX17, ROR1, RMND5B, AC084018.2, NOD1, IGDCC4, AGK, MYH9-DT, HENMT1, VOPP1, ATF7, AC078846.1, VPS28, TARBP2, POLR1A, WRAP53, RPL18A, ZSCAN12, DRC3, LOC124902108, CFAP298, CLUL1, RBAK, HELQ, SLC9D1,
AC018761.3, RPL32, CRBN, C11orf98, RPL21, G3BP1, ENSG00000261420, SETD1A, ICE2P2, HNRNPA2B1, ALK, ZNF524, DUSP6, RITA1, KCNS3, FZD4-DT, MRPS34, H2AC14, SHMT1, AC017100.1, NDUFC2-KCTD14, ENSG00000260498, FRMD4A, RPL35A, PIAS2,
BCDIN3D, PDPR2P, APEX1, CTDSPL2, RAG1, RBAK-RBAKDN, RABGAP1L, RPS18, DMKN, CISH, TADA2B, SCAMP3, SRSF6, ZNF627, VMA12, MIGA2, TNNI3, MCRIP2, FMC1, PCLAF, PRKCE, PAK6-AS1, FZD5, CCDC102B, FGD5-AS1,
INTS6-AS1, Z93930.2, RNA5S12, ARRDC3, KCNN3, TERF1, AK2, DAP, TUBB2A, ERRFI1, SETMAR, SOCS5, TRBJ2-1, RPL23A, AGBL5, ENSG00000279799, POLR2I, TSPY26P, CLN6, SYNRG, UPF1, AC211476.2, AC242988.1, TNS2, NCAM1,
GPR171, RPL23P8, MATR3, RANBP9, FLT3LG, ENSG00000272525, YKT6, FOXP1, CNBP, MRPL16, RPL7L1, ZNF783, B4GALT3, RNU6-1160P, SRRM2-AS1, DPH3, PMS2, GMPS, ST20-MTHFS, HNRNPA0, CARS2, OPA1, ASPSCR1, COMT, PPP1R8,
ENSG00000234282, XBP1, H4C2, PHLPP1, SNORD13, TMCC1, MTNAP1, TRIM46, LOC101929566, BRD9, KCNC3, DGAT2-DT, NBPF19, H2AC11, KLHL32, ENSG00000248351, AFP, LAMTOR2, WBP2, UPP1, MYO19, GALNS, ENSG00000226747, MT-RNR1, TMEM200B,
DNMBP, ZNF561-AS1, HACD2, CCNE1, KLHL28, RPS8, ATP6V1G1P4, PIERCE1, TSNARE1, RNASEK, THUMPD3-AS1, AC023509.3, SOD2, SWAP70, LOC105373888, KMT2D, KLHL12, SMC5, HEY2-AS1, AC138207.4, ZSCAN32, ABHD1, CCDC30, MMP16, ARHGEF39,
AL137009.1, LIG4, COPG2, CAPZB, MPHOSPH10, ZBTB45, RND2, EWSR1, ITGB1, SBNO2, H2AC12, NR3C1, ASF1B, AC135048.3, ST7L, LRIF1, RSRC2, TERF2, AC079310.1, DNAJC11, TRPT1, PVT1, TEPSIN, MYO1B, INTS5,
ALG1, SNCA, TLE1-DT, ZNF668, LPIN1, SMAD6, WNT5B, ZNF398, LINC01671, PHACTR1, ATAD3A, TXN2, UFC1, DCP1A, FAM174C, MARVELD3, NVL, ENSG00000254616, BDP1, SDF4, LOC101929270, PCID2, PTDSS1, ENSG00000224751, ZNF160,
PRKAG1, ENSG00000226419, ARHGAP1, LIAS, DDR1, SPRY2, GFUS, FCMR, UCHL1-DT, AP3S2, MTCO3P12, STX18-AS1, CCR1, SRSF11, STEAP1, GABPB1, PIP4P1, BMF, AL365295.1, COPZ2, YBX1, JOSD1, AC016738.1, ZDHHC17, LAMTOR5,
WNT10A, AL645939.4, FAM76B, NUP188, SNRPN, ENSG00000267146, FAM47E-STBD1, AC144450.1, CROCCP3, MTG2, H4C5, RPAP3, NDUFAF4, CDK5RAP2, SNORD104, KPNB1, SPRYD4, NDUFS3, MCF2L, ENSG00000274760, GALNTL6, ATF7-NPFF, USP48, AC009570.1, CDC14B,
ATXN2, H3C10, ATAD2B, ZFAND2A, ZMYM5, KANSL1-AS1, CBFB, ENSG00000251279, ENSG00000256861, ODC1, H3-3B, CUEDC1, RMI1, ATP6V1A, RPL36A, MEMO1, COX5A, BOLA1, LYST, ANTKMT, EIF4B, PAF1, VCF1, ENSG00000173867, PRDM10,
AP1M2, TGIF2-RAB5IF, ENSG00000276784, ZFAND1, TMPRSS3, MUC20, ORC5, RNU1-133P, NEK9, PKM, PLEKHM3, TWF1, DIO3OS, ENOPH1, ATL3, PDCD2, DNAJC25, SMG5, IBA57-DT, SNORA73A, RUSF1-DT, NRXN1, ENSG00000267751, PSMG3-AS1, SNORA26,
MCTP2, ADAR, SECISBP2L, BLCAP, STAG2, DDX59, SCAF8, TUBA1B, MEST, RBM39, CBX3, CTNNBL1, ZNF559-ZNF177, ARL4D, ZFP36L1, KPNB1-DT, AC139149.1, SNORD58B, RBM33, CTDSP2, PATJ, GLUD1P3, SLC44A2, SNRNP35, AL132655.3,
TXNRD2, MRPL9, ENSG00000233825, MIA2-AS1, DPH6, WDR93, AL359710.1, SLC33A1, WDR43, HSP90B1, MRPL54, NDUFA3, CDK17, PRKCH, CASD1, RNU5A-8P, PSMF1, MT-ND4L, LRRC77P, SHBG, NSUN7, HESX1, MPDU1-AS1, BAZ2A, ACOT8,
NECAB2, PTPRG, SVIP, AC132872.1, SLC38A4-AS1, DNAAF5, B4GALT7, ZC3H13, TCTN3, LINC02846, TKFC, KANSL1, PSTK, RNF220, ENSG00000253269, ENSG00000260729, OSTF1, DDHD2, VDAC2, RAD50, H2BC9, KCTD20, AC005785.1, MYEF2, ENSG00000272762,
SNX16, DUSP1, RMST, TNFRSF10B-AS1, PLOD1, SEC62, PUM2, PEX11A, TAOK1, SURF6, H2AC21, AC016773.1, C7orf25, ZBTB9, RNASEK-C17orf49, ENSG00000223475, AC069148.1, LARGE1, PSMA6, MMRN2, OSGEP, ZBED6, RCCD1, TIAM2, CFAP251,
DRC8, MCM7, TSEN15, UBTD1, SNORA7A, IDUA, SHARPIN, YWHAE, SLC17A6-DT, MYD88, ZCWPW2, LINC03135, TAPBPL, TGM2, ZNF407-AS1, TDG, NELL2, CDK18, SNORA21, SLC35A3, ZNF706, MGAT4B, UBE2D3, RPL5, CNDP2,
RPL37A-DT, ACOX1, GGA1, CHST11, ITGB3BP, SRRT, MED23, MYO18A, RPS29, YTHDC1, ANP32E, H2BC18, LINC01607, ZNF813, MEPCE, ARMC9, INO80C, HMGB1, JKAMP, OXNAD1, CDK7, B3GALT9, P3H4, PRSS35, ZWINT,
ARHGAP31-AS1, TSSC4, NR4A1, SUGCT, ENSG00000280331, RBBP5, NBPF12, ADSL, AC010768.4, ODAD2, TXNL4A, CCNF, AL139286.2, UBB, LOC124900339, VRK2, MFSD1, KCNN2, NT5C, KLHDC1, TMEM87A, CA5B, AC134682.1, RNU4ATAC, MCAT,
CAPZA1, NDFIP2, ARPP19, PRCC, DLC1, LY6E, DENND4B, NAV1, GADD45G, RNU4-2, WASF2, CACNB3, GPATCH1, TADA1, PDK3, RBM26, RPS4X, LIN28B, NFATC4, AC024909.1, SEC61A1, LAMA2, GAREM2, PANK1-AS1, LEMD2,
AMD1, VPS37A, FAM53A, AMDHD1, RNF103-CHMP3, ENSG00000168852, TRIP13, ENSG00000254010, ENSG00000253507, LHB, CCDC162P, UBIAD1, LOC101929408, RPL26L1-AS1, EPM2A, HERPUD1, ENSG00000227398, MRPL33, ADK, UCKL1, MKS1, VPS26A, AL590714.1, CD81, VHL,
ERCC6L2, EIF3L, TRIOBP, DPY19L4, PFN4, AC091820.2, TIMCC, PTCD2, KANK1, UBE2E1, CACNA1D, TAF15, KCNQ1-AS1, NUP205, ZNF653, DDX19A, RNVU1-31, APRT, GALNT7-DT, ITGA7, BSCL2, CEP95, SQSTM1, SUCLG2-DT, UBE2S,
PHF20, RBM18, ISLR2, BICD2, ENSG00000249378, PRIMA1, NUDT9, LINC01315, COL16A1, ACP2, RPS26, PDE4A, TMEM183A, GABBR1, DPH5, BECN1, RSPRY1, BMS1P4-AGAP5, LOC105374971, CTIF, ATXN10, PSMC2, OSBPL9, MBOAT1, ALDH16A1,
LARS2, MRPL17, KCTD14, MIR4492, FMNL1-AS1, ALDH6A1, DGKQ, ZNF335, RBL1, ATP13A1, C19orf48P, SAP18, LNC-LBCS, ST3GAL3, AC034102.3, COPS8-DT, MT-TR, ATF7IP, ZNF84-DT, RSBN1L, USP9X, DNAJC25-GNG10, SPTBN1, RPL23, DANCR,
MTMR2, PICALM, HNRNPA1, EMSY-DT, CD274, EBLN3P, ETV1, BAG5, WIZ, SLC12A8, TBPL1, ARHGAP5, PRRC1, TMEM186, SELENOV, ANGPTL6, ENSG00000236751, DNAJC9-AS1, AL139424.1, UFSP1, SERBP1, ATP13A4, TGIF2, C1GALT1C1, DDX1,
ZNF263, BORCS8, HPS5, GAS2, P4HTM, HSF2BP, RPL13, EME2, COG3, RNA5SP146, VASP, ENSG00000248275, PELP1, KCTD18, AC026191.1, EPS15, PDCD6, REEP6, KNTC1, ENSG00000167807, EOLA1-DT, SRCAP, VPS13B, USPL1, ENSG00000281311,
PPP4R2, ENSG00000270607, MRPS30-DT, ENSG00000124224, NCOA5, ERCC1, ABHD10, MARCHF8, ZNF174, RNVU1-4, ENSG00000232546, GALNT1, MEGF9, NDUFAF1, SMARCA4, ASH1L, LINC02142, LTAP1, USP30, ARHGEF9, ENSG00000255045, SKIDA1, PKMYT1, KBTBD4, P4HA1,
TNFRSF12A, MRPS31, AC011456.1, SLC71A3P, MCC, ENSG00000258655, EML3, C10orf95-AS1, NOP58, ENSG00000249330, SYDE2, ENSG00000224128, IL5, MAML3, ENSG00000272556, FAM228B, EXTL1, SPIN3, UBQLN4, KLHL3, NFE2, BRD2, YAP1, CHD9, MIR106AHG,
ENSG00000260526, MIR3912, C1QTNF6, ENSG00000254692, MSANTD3, PSMD7, RNU7-1, ZFAS1, ENSG00000256500, PRICKLE1, TIAL1, DIDO1, OAZ3, SLCO2A1, WDR74, ENSG00000200084, RRP7BP, HAPSTR1, ENSG00000215154, PDIA3, NDST2, ELAVL1, CRACD, ENSG00000271784, ROBO1,
VPS8, ENSG00000230201, IER2, VSNL1, LINC01549, VEZF1, PTPMT1, RPS23, CSTF3, CCDC127, UBE2M, CTNNB1, PCED1B, OVOS2P, TAF7, RPL31, GPR199P, SRGAP1, NDUFAF5, TRIT1, RAD23B, UCHL1, INTS1, SLC38A2, LMO7,
PLK3, EARS2, RIMOC1, ENSG00000229539, SNHG4, ZNF763, MRTFB, LINC00240, DPP8, WDR6, DPH5-DT, NOX4, NPR1, FOXP4, ZDHHC4, RIBC2, STX18, RNF7, PPM1G, DDC, MUS81, LEPROTL1, MGAT2, PLCB4, GAPVD1,
ENSG00000259595, ZNF211, AL592166.1, RPL27A, GDI2, NXT2, ENSG00000268107, RSAD1, PEX2, MAGT1, ENSG00000232022, JPT1, NSFL1C, ENSG00000261832, GPR158, IL6ST, SCYL1, AL596094.1, ANKRD17-DT, GNAL, DNAJA1, SGMS2, FOCAD-AS1, SF3A3, KANSL3,
RIOK1, MIR302D, PRMT3, STX16-NPEPL1, ZNF436-AS1, FOXK1, TRDMT1, LYPLAL1-DT, ORC4, BLOC1S1, ENSG00000231441, AL031665.2, ENSG00000242337, MRPS18C, COA7, NPHS1, RN7SKP122, SBNO1-AS1, SLC25A5, GTF3C4, FOXJ2, DGAT1, IZUMO2, PRICKLE3, RPL7P19,
LTBR, MIR1302-3, PIP4P2, LINC01716, ZNF232, FTH1, CRADD, ADGRV1, IMPA1, NECTIN1, REPIN1, SMAD7, HNRNPD, KLF13, SLC36A4, TM9SF4, HYCC2, LAPTM4A, AL390866.1, EFTUD2, SREK1IP1, LRIG1, TTC4, AGBL3, BAX,
AC090138.1, H2BC8, MARCHF10-AS1, SLC39A13, AL357033.3, PRLHR, WASHC2C, PABPN1, RNU2-17P, DDIT4, RPL26L1, GNAZ, LINC01101, LOC127814295, ZSWIM4, TNNT1, PTBP1, KDM2B, DNAJC3, LINC01508, E2F3, EPS15L1, UBAC2, UEVLD, DNPH1,
IGLV9-49, MAPKAPK3, PDE4C, KLKB1, MPC2, IL15, CWF19L1, TRIP4, ANGEL1, RPGRIP1L, TRAM1L1, RCOR3, RIT1, CEDORA, ZBTB12, THOC6, ENSG00000262001, GABRB3, GSE1, PAFAH2, PTGES3L-AARSD1, ENSG00000225727, UCK1, SMO, PRRC2A,
RBM17, TBCC, EIF2A, LAMTOR4, PSME3IP1, NOP56, AC068724.1, PDXK, ADRM1, ENSG00000258777, KIAA0232, CCDC78, SLC4A8, H3C4, DCLK1, H2AX, TEX22, AC091045.1, RPS15AP13, PTPRU, TBC1D13, SF3B6, PHF23, PTEN, ME1,
ZBTB1, DCBLD2, IGHMBP2, DPYSL2, SYNE1, RPS7, COL9A3, AC005592.1, ZNF408, UBXN1, SRFBP1, SMU1, AC009951.5, CORO1A, APBB2, CCDC157, PER2, CBX5, ENSG00000230313, TFPT, SAE1, PYCR1, SNORD55, MARCHF4, PIGW,
PAIP1, AC007463.1, EXD1, HDAC4-AS1, MTPAP, ENSG00000272662, DMC1, MCM9, ZNF200, AC145207.1, NDUFA6, ENSG00000152926, ZNF764, SS18L2, ARHGAP26, AC015849.2, INTS6, DNTTIP2, ENSG00000239523, ATF6B, ECI2, PPAN-P2RY11, POFUT3, CELF1, EPDR1,
TXNDC15, AC068025.1, MIR367, NUMA1, PDE6D, SCG3, TBP, OTX2, LDLRAD3, PSMG3, C16orf95, ENSG00000272195, DNAJC21, MISFA, LRRC37A3, SBDS, MSI1, SEC61B, TFAP2A, DVL2, ZMYM3, CRIM1, FAHD1, TEKT3, RABGGTA,
SSBP2, ANKMY2, ENSG00000237945, ZCWPW1, VAMP1, ZNF425, AL353801.2, CDKN1B, GMNN, CWC27, HIST1H3C, KAT14, CUZD1, YARS1, ATOSB, UTP3, POLR1C, HSP90AB1, LIN54, PSMD7-DT, EPS8L1, ENSG00000272273, SUGT1P3, RRP1, ZMYM2,
ENSG00000279806, SET, HCFC2, AC091493.1, GDAP1, GFM1, ENSG00000230641, COMMD6, AURKB, GAU1, MYO1C, KCTD5, ENSG00000257135, ENSG00000204529, SEC22C, ENSG00000261886, KMT2A, BICRAL, GPAM, ARHGEF5, RANBP2, SCNN1A, RNU2-63P, POLDIP3, COPG1,
RNVU1-26, EMC1-AS1, BOD1, H3C1, TTI2, DIAPH1, FGF14-IT1, FRG1HP, ANAPC13, AC026691.1, FBXO43, MRPL27, PXT1, LRRC59, ENSG00000256206, LIN28B-AS1, PIGC, RTN1, SALL1, MUSK, MYLIP, RPS15A, PSMA1, CRIPTO, STX4,
OBSL1, DRC9, ENSG00000231793, CENPS, DHX29, ANKRD31, POGZ, LAMP1, RNU6-397P, CALM1, SRRM2, ASB6, TSTD3, SEPTIN2, ADPGK, ADGRL2, ANKRD54, AC020551.1, AP4S1, ENSG00000213526, CTCF, ZMPSTE24, MBD5, RNF135, EME1,
FERMT2, IFIT3, MICU1, TAF8, AL445645.1, ZRANB2-DT, KIF11, CD200, ING5, TAF12, NIN, MAU2, SERP2, AFF4-DT, EEF1A1, MKRN1, AC025262.1, POFUT4, PPP4R3B-DT, AKIRIN2, RNU11, IGDCC3, FXN, EIF4H, MORF4L1,
RPL36A-HNRNPH2, NCBP3, RPTOR, AC009403.2, TOM1L2, MAPK9, LSM8, SLC12A2, PXN-AS1, SLC16A1, BHLHE40-AS1, HPN, HEXA-AS1, ID1, JPX, C12orf60, ELMO2, CHN1, MRRF, ZNF589, PNRC1, AZI2, ERBIN, ELOB, AC009126.1,
ENSG00000259943, TMEM187, DGUOK, ZNF646, TTC17, KCTD10, TNIP2, MIR558, LINC01623, AP000769.2, AC010223.1, SLC12A2-DT, MFSD11, MOB3A, SYNGAP1, TUBB, SPINT2, TTC3, EOLA1, WSB2, ENSG00000261067, CYTH2, VPS51, SNRNP25, TRAPPC5,
LIN52, HSD17B6, LNCATV, MCEE, ITPRID1, RANBP3-DT, PEX3, ENSG00000283635, ADAT2, AL358176.4, NMUR1, DGCR2, DST, LOXL3, DTWD1, PPP2R1A, HSPA8, RABL2B, WWP1, ZNF202, LRRC37A5P, LIMCH1, MRPS28, AC023310.4, AL157400.5,
AL353771.1, CA5BP1, RNF6, MORC2, CD9, SLC7A11, NUDT22, PRKCSH, SERPINH1, TRAPPC9, FOXN3, AC010913.1, LARGE1-AS1, SLC39A1, PPAN, PHIP, DCAF8, FAM131B, ABCA1, MIR4449, DEK, FDX2, RNF13, TUBGCP5, RALA,
RNPS1, PAPOLA, PRKAA1, AL020997.2, B3GALT6, RBM4, CFAP69, SNORD46, ZNF461, CDON, ADAM19, ANGPTL1, ERBB4, HDAC9, UBE3A, SNUPN, RANBP3, ARFGEF2, CCM2, RPL38, CHD1L, SLC38A1, TSPAN4, HNRNPA3P8, DDX5,
AC093512.1, IMPACT, AL512604.3, NOLC1, GNPTG, LINC01152, SERF2, POLR2C, H4C13, BIRC5, DCAF6, MT-TF, ELOF1, PIGL, ZSCAN2, AL451007.2, LOC101929609, EIF3B, SMG7, DDX59-AS1, RELB
